# negative regulation of cation channel activity (GO:2001258)

Organism: Rattus norvegicus
Source: miEAA, GO Annotations indirect mature

microRNAs (5):
- rno-miR-125a-5p
- rno-miR-132-3p
- rno-miR-290
- rno-miR-338-3p
- rno-miR-664-3p
